Gene list: Eastern equine encephalitis
Species: Homo sapiens
Database: Enrichr library Rare Diseases AutoRIF ARCHS4 Predictions
Set type: genes associated with a disease
Resource: https://amp.pharm.mssm.edu/geneshot/

Genes (200):
A1CF, ABAT, ABCB11, ABCB4, ABCG8, ACSM5, ADAM11, ADH1A, ADH4, ADH6, AFM, AGT, AGXT, AHSG, AKAP1, AKR1C4, ALB, ALDH4A1, AMBP, ANG, ANGPTL3, APCS, APOA5, APOC3, APOC4-APOC2,
APOH, ARG1, ARHGAP35, ARHGEF10L, ARHGEF25, ASGR1, ASGR2, ASPDH, ATP1A3, ATP2A2, ATRN, BAAT, BCL2L2, BRPF3, C2, C2orf72, C3, C3P1, C4A, C4BPA, C4B_2, C5, C8A, C8B, C9,
CAMTA2, CARM1, CDC42BPB, CDK18, CFB, CFHR2, CFHR3, CFHR5, CLSTN3, COBL, CPB2, CYP2C8, CYP2C9, CYP2D6, CYP2E1, CYP2J2, CYP4A11, CYP8B1, DAB2IP, DCTN1, DLG4, DNAJB2, DNAJC6, DPYS, DYNLL2,
EPB41L3, EPHX1, ETNK2, F11, F13B, F2, F5, F7, F9, FAM168A, FAM168B, FCN2, FGA, FGB, FGG, FGL1, FMO3, FTCD, GABARAPL1, GJB1, GLUD1, GNAO1, GOT1, GPRC5B, GPT2,
GYS2, HAO1, HAO2, HGD, HGFAC, HLF, HP, HPN, HPR, HPX, HSD17B6, ILRUN, INHBC, ITIH1, ITIH2, ITIH3, ITIH4, KIF1A, KIF1B, KIF1C, KNG1, LDHD, MAOB, MAP4, MAPK8IP1,
MASP2, MAT1A, MBL2, MFN2, MLXIPL, MST1, MTND4P20, MTSS2, NFE2L1, NOMO1, NR1H4, OGDHL, ORM1, ORM2, OTC, PAH, PC, PCK2, PCYT2, PDE4DIP, PIPOX, PLG, PON1, POR, PPFIA3,
PPP3R1, PRKCZ, PROC, PRODH2, PTPN11, RAPGEF5, RGN, RP4-608O15.3, RP5-1187M17.10, RP5-966M1.6, SAA4, SEC16B, SELENOP, SERPINA1, SERPINA11, SERPINA4, SERPINA7, SERPINC1, SERPIND1, SERPINF2, SLC22A1, SLC22A7, SLC25A47, SLC2A2, SLC38A3,
SLC39A14, SLCO1B1, SORT1, SPTAN1, SPTBN1, SREBF2, SYT7, TAT, TDO2, TEF, TMEM63B, TMPRSS6, TP53INP2, TPPP, UGT1A4, UGT2B10, UGT2B4, UGT2B7, UNC13A, UROC1, VTN, YWHAG, ZBTB47, ZCCHC14, ZFYVE9
